intermediate
Homo sapiens, Harmonizome dataset GeneRIF Biological Term Annotations

Set type: biological term
Association: gene-biological term associations from literature-supported statements describing functions of genes
Measurement: association by literature curation

Genes (444):
XIAP, AFF2, CA2, CDKN1B, CDKN2D, FHIT, FLNA, MYOC, RABGEF1, KDR, CYP2C8, SOD1, INPP4B, ATXN2, HIF1A, NOS3, ENPP1, PAX6, DYNC1LI2, PPL, DYNC1I1, ATG7, TAPBP, CTSH, ROCK1,
PTGDR2, MIR137, MPZ, CLCN7, MMP26, NOTCH1, CTLA4, FTO, CLIC1, PDCL, SMG6, CA9, SLC2A7, NOX1, STAT5A, POU5F1, SLC6A2, STX1A, VKORC1, FGF3, MIR142, KRTAP8-1, SERPINB9, CTSL, PSCA,
HPRT1, ALOX5, TNNI3, MCM7, MSH2, BLVRB, FLT4, XRCC1, ALAD, SERPINB5, RHOB, VDR, S100P, CXCL16, PTHLH, UBTF, TMSB4X, ATM, CTNNA3, NAT2, CEBPA, APC, AKT2, HSP90AA1, IL13,
CSF3, IL5, VCAN, LYZ, TLN1, ACOD1, DYNC1I2, NPC1, G3BP1, SRR, IL1B, FABP1, PDYN, CYP19A1, ASF1B, C2, IFNL1, UBE2D2, ACE, HLA-DQA1, CES1, DYNC1LI1, FABP3, ATOX1, ARNT,
BDNF, IRF3, ABCA1, PRNP, COL25A1, IDH1, DDX10, ACMSD, NOS1, JAG1, PRPF40A, URM1, ITPR1, ZAP70, TLR3, PRKCD, GCDH, CYP2C19, TGFB1, YIPF5, ZNF804A, TPD52, APP, NPC2, PECAM1,
NME1, B3GAT1, CYBB, CYP17A1, EPO, DES, RAC1, RAB9A, UGT1A1, ANGPT2, RHO, HTT, PTX3, BECN1, GJA1, PROC, ATP2C2, MMP7, SERPINA1, MAPT, GAN, INHA, RNLS, ENO2, IAPP,
PENK, TP53, IKBKG, GSK3B, IDH2, VDAC1, RIPK1, SERPINE1, SENP8, UTS2, RAD52, CDH1, BRAF, PLAAT3, PTPRC, VEGFD, HSF1, HSD11B1, SENP1, PSMB9, ITGB2, DNM2, MIR130A, IL7, TNNC1,
DNAH5, HOXD3, ACTN1, NCAM1, POMC, PINK1, RAB11FIP1, CFH, MBL2, GSDMB, EIF3K, BAALC, UBC, GJC1, TSTD1, PSMB8, COMT, PRDX4, GSTM1, CPLX1, IDE, MARK2, EIF4E, GBP1, ERCC4,
CASP14, CASP3, CHGA, TSHR, VTN, POR, POU2F1, C3, TLL1, MIR490, ICAM3, HDAC6, TGM3, APOH, TAS2R38, PDPK1, ERBB2, SEPTIN4, MEN1, XPC, MAGEA3, PRKCE, ACTN2, DST, ADRA2A,
WT1, KRT18, SLC6A3, FNDC1, GJA5, P2RY8, HLA-DRB1, CTSK, APOC2, SENP3, HAO1, HRAS, YARS1, LMNA, CTDSP1, F2, MAOA, VHL, LCAT, HTRA2, PDCD11, SRXN1, MIR17, GRK3, ITGB3,
GSTA1, APOE, CCND1, CCR2, POLQ, ICAM1, APEX1, ASF1A, TNF, GSDMA, KRT1, KRT5, BCO1, ATXN1, DIO2, GFAP, CTSE, GJA8, GBA3, TSLIG1, ALB, BRCA1, ERCC1, IL10, TNFRSF11B,
AICDA, CILP2, CRYGN, COA3, F10, LRRC4C, CXCL8, KCNN3, DDC, GSTT1, ST14, MAPK3, IQGAP1, PGR, DNAI1, SIRT5, STING1, CSF1, DHDDS, PRDX1, OGG1, CAPRIN1, GNPTAB, NUCLEOLIN, TP63,
PLEKHG5, IFIH1, FGFR2, TUBGCP6, GJA3, CASP8, CD14, LIPC, ELK1, ITGAL, SLC6A4, FUS, VWF, ERGIC3, CBS, ABCB1, GDAP1, SOD3, NAT1, SENP2, INA, ALDH2, SALL4, HLA-C, F5,
FKBP5, CES2, IGF1, TPO, HLA-DQB1, VIM, TXN, EPPK1, CCND2, ATXN3, DSP, GDI1, IL2RA, DISC1, PPCS, DDX1, TGM5, GRIK2, FGFR1, LOX, MET, KLK7, HBB, NDEL1, VEGFA,
PLEC, CAMTA1, BCO2, IRS1, STAR, CLDN1, BCAP31, MFN2, P2RX3, ITGB1, BLM, DBR1, NDUFAF6, ELANE, TAP1, CSTB, PTGS2, SAMHD1, KIF13B, TRIM32, PRDX2, KRT8, CYP3A4, PDGFRA, UGT1A7,
KCNN4, TPMT, ABCG1, SLC26A2, NUDCD3, CYBA, ACP3, FASLG, RPA1, EOMES, KIT, ITGA9, SYNM, CYP2C9, TNNT2, GPR17, TEK, SNCA, AKT1, CDK1, FLT3, MSH6, ASPA, SERPINI1, SYP,
CYP2A6, MECOM, PRLR, B2M, GBF1, ERAP1, SPINT1, GJB1, BAX, NEDD8, MTHFR, LCT, INPP5B, STK11, CKM, LIG1, MTM1, G6PC1, ESR2, NCF1, DLK1, STRAP, NFKB1, S100B, BRCA2,
ODC1, CNTNAP2, INS, DMPK, GSTP1, RAB5A, C9orf72, FMR1, TNFAIP3, CFTR, CYP2D6, CRLF2, PDE5A, ITGAM, PLA2G6, CRYBB1, FLT1, GJB2, RIGI
